Organism: Pseudomonas aeruginosa PAO1
Source: Gene Ontology annotations
Aspect: biological process
Evidence codes: IBA biological aspect of ancestor; IEA electronic annotation

Genes annotated directly (1):
- fadB: involved in, IEA

Genes annotated directly: involved in, IBA (5):
PA0449, PA5371, PA2871, PA3741, tesB

Further genes annotated to more specific terms (49):
acnA, acnB, atuD, etfA, fadA, fadD1, gcdH, PA0745, PA0793, PA0794, PA0879, PA1018, PA1022, PA1023, PA1187, PA1240, PA1535, PA1628, PA1629, PA1631, PA1737, PA1748, PA1821, PA2324, PA2325,
PA2330, PA2346, PA2347, PA2550, PA2767, PA2815, PA2841, PA2940, PA3286, PA3427, PA3454, PA3589, PA3590, PA3591, PA4435, PA4872, PA4980, PA4994, PA4995, PA5400, pcaF, prpB, prpC, prpD

GO term: fatty acid catabolic process
The chemical reactions and pathways resulting in the breakdown of a fatty acid, any of the aliphatic monocarboxylic acids that can be liberated by hydrolysis from naturally occurring fats and oils. Fatty acids are predominantly straight-chain acids of 4 to 24 carbon atoms, which may be saturated or unsaturated; branched fatty acids and hydroxy fatty acids also occur, and very long chain acids of over 30 carbons are found in waxes.
Identifier: GO:0009062
Synonyms: fatty acid breakdown; fatty acid catabolism; fatty acid degradation
Parent terms: is a fatty acid metabolic process; is a lipid catabolic process; is a monocarboxylic acid catabolic process
Child terms with annotated genes: fatty acid beta-oxidation (40); short-chain fatty acid catabolic process (8); long-chain fatty acid catabolic process (2)
